Organism: Homo sapiens
Source: Harmonizome dataset TISSUES Text-mining Tissue Protein Expression Evidence Scores
Set type: tissue
Association: protein-tissue associations from automated text-mining of biomedical literature
Measurement: association by text-mining

Genes (171):
CD79A MAML2 KRT7 CRTC1 KRT20 MYB NFIB CD4 CD19 TP53 KIT KRT5 FANCL PPP2R2D CDKN2A TCERG1L KRT14 SAMD4B PLAG1 ERBB2 PCNA DNPEP PGPEP1 PSG6 CD68
ASF1A PGR MIB1 GLYR1 ACCS ST7 KDM6A KRT34 RNPS1 CD34 KRT8 NAPSA EGFR ANO1 SNHG12 RNPEP MKI67 MAPK6 ESR1 HBA1 PPP2R2A PSG9 HBA2 ENO2 MS4A2
MUC5B CLEC3A REG4 PDLIM7 PIP PIGR TAC1 TBX1 CLEC2B CLEC10A LTF NANS EP300 F8 CLTB GP5 FBXO8 PAX8 TKTL1 LYZ KLK13 ETV6 CAMKV CLEC2A CDH1
RNASE3 CD5 PYM1 DAD1 APPL1 PTGDS BCL2 GP6 PLAGL1 SDC2 CCR3 SMUG1 NTM ARNT2 ENPEP PREP CDSN SGTA ICAM5 HRAS NUTM1 PIGA CENPF CALD1 LGALS8
TPX2 TLR8 LGALS7B MCM3 CD44 ROPN1 PPT1 RUNX3 NKX2-1 CARD9 MUC6 IL4 OR10K1 SOX10 CD22 CYP4B1 PTEN S100A2 NBL1 MIRLET7B CHIA CCR5 ADSS2 GATA3 BCL6
ERBB3 CD2 HES1 KIF21A TLR7 NBPF1 HMMR FASLG LGALS1 CCN5 FGF6 RAB5A AR OR10K2 MGAM CD69 NCAM1 SFTPA1 KITLG DOCK1 TMEM54 CRNN KLK5 PIK3CA CLEC7A
ACP3 DST BUB1 S100A1 CYS1 FLAD1 MADCAM1 MUC2 NPS AMER1 SLC11A1 SLC2A1 KLK3 GMNN IGF1 MME CCND1 CD86 CD248 ACRV1 PDGFRA

Gene set: adenoid
An enlarged mass of lymphoid tissue at the back of the pharynx characteristically obstructing breathing. (BRENDA Tissue and Enzyme Source Ontology, BTO_0000777)
